# PMC6892980 F2

Organism: Homo sapiens
Source: Enrichr library PFOCR Pathways 2023
Set type: genes read from a pathway figure of a published paper
Resource: https://pfocr.wikipathways.org/

Genes (10):
- TNFRSF1A (TNF receptor superfamily member 1A)
- BCL2L1 (BCL2 like 1)
- BAX (BCL2 associated X, apoptosis regulator)
- PARP1 (poly(ADP-ribose) polymerase 1)
- TNF (tumor necrosis factor)
- BCL2 (BCL2 apoptosis regulator)
- APAF1 (apoptotic peptidase activating factor 1)
- ATG5 (autophagy related 5)
- MCL1 (MCL1 apoptosis regulator, BCL2 family member)
- CYLD (CYLD lysine 63 deubiquitinase)

Study: PMC6892980
